Organism: Homo sapiens
Source: Enrichr library Rare Diseases GeneRIF ARCHS4 Predictions
Set type: genes associated with a disease
Resource: https://www.ncbi.nlm.nih.gov/gene/about-generif

Genes (200):
ABCA2, ABR, ACAP3, ADAM11, ADGRB2, ADGRL1, ADORA1, AGAP2, AGAP3, AK5, APBB1, APLP1, ARHGEF25, ARHGEF4, ASPNAT, ATP1A3, ATP2B2, ATP2B3, ATP6V0A1, B3GAT1, BRSK1, BSN, CA11, CABP1, CADM3,
CALM3, CAMK2A, CAMK2B, CAMKK2, CAMTA2, CARNS1, CASKIN1, CDC42BPB, CEND1, CHN1, CHRM1, CLIP2, CLIP3, CLSTN3, CNTNAP1, CPLX1, CPLX2, DCTN1, DIRAS1, DIRAS2, DLG4, DLGAP1, DNAJB2, DNAJC6, DNM1,
DOCK3, ENO2, EPB41L1, FAIM2, FAM131B, FAM163B, FAM168A, FBXL16, FBXO41, GABBR1, GABRD, GAS7, GDI1, GNAO1, GPRC5B, GRIN1, HCN2, HPCAL4, IDS, IGSF8, JPH3, KCNA2, KCNC1, KCNC3, KCNH3,
KCNJ4, KCNJ9, KCNQ2, KCNS1, KCNT1, KIAA0513, KIF1A, KIF1B, KIF3C, KIF5A, KLC1, KLC2, KNDC1, LGI3, LMTK3, LYNX1, MAP1A, MAP3K10, MAP4, MAP6D1, MAPK8IP1, MAPK8IP2, MAPK8IP3, MAPRE3, MAPT,
MBP, MCF2L, MINK1, MTSS2, MTURN, NACC2, NAPB, NCDN, NCS1, NDRG2, NDRG4, NFASC, NGEF, NPTX1, NPTXR, NRGN, NRXN2, OLFM1, PACSIN1, PAQR6, PDZD4, PEX5L, PHF24, PHYHIP, PI4KA,
PIP5K1C, PKD1, PLEKHB1, PNMA8B, PPFIA3, PPFIA4, PPP2R2C, PPP2R5B, PPP3R1, PREPL, PRKAR1B, PRKCZ, PSD, RAB3A, RAB6B, RAP1GAP, RAPGEF4, RASGRF1, RIMS3, RP5-1187M17.10, RPH3A, RTN3, RUNDC3A, RUSC2, SBF1,
SCAMP5, SCN2B, SEPTIN4, SEPTIN5, SLC12A5, SLC17A7, SLC1A2, SLC22A17, SLC25A23, SLC6A1, SLC6A17, SLC6A7, SLC8A2, SNAP25, SNAP91, SNCB, SNPH, SPTAN1, SPTBN2, SPTBN4, SRCIN1, STX1B, STXBP1, SULT4A1, SV2A,
SV2B, SYN1, SYN2, SYNGR1, SYP, SYT1, SYT11, TAOK2, TEF, THRA, TMEM151A, TMEM151B, TMEM235, TMEM59L, TMOD2, TOLLIP, TOM1L2, TPPP, TUBB4A, UNC13A, UNC5A, VAMP2, VSNL1, YWHAG, YWHAH

Set: Hereditary spastic paraplegia
